Organism: Homo sapiens
Source: miEAA, NPInter precursor

microRNAs (2):
hsa-mir-421, hsa-mir-448

microRNA set: RP11-379K17.11
